# Ctf18 RFC-like complex

Organism: Nakaseomyces glabratus CBS 138
Source: Gene Ontology annotations
Aspect: cellular component
Evidence codes: IEA electronic annotation

A heptameric complex related to replication factor C, which loads the DNA polymerase processivity factor proliferating cell nuclear antigen (PCNA) onto DNA and plays a vital role in chromosome cohesion. In Saccharomyces the subunits are known as Ctf18p, Rfc2p, Rfc3p, Rfc4p, Rfc5p, Dcc1p, and Ctf8p.

Genes annotated directly (1):
- CAGL0D04268g: part of, IEA

Identifier: GO:0031390
Synonyms: Ctf18-RFC; Ctf18-RLC; RFC (Ctf18)
Parent terms: is a nuclear protein-containing complex; part of chromosome
